Organism: Sus scrofa
Source: Gene Ontology annotations
Aspect: biological process
Evidence codes: IEA electronic annotation

Genes annotated directly (2):
- CTNNBIP1 (catenin beta interacting protein 1): involved in, IEA
- WNT5A (Wnt family member 5A): involved in, IEA

Further genes annotated to more specific terms (1):
NFIB

GO term: negative regulation of mesenchymal cell proliferation
Any process that decreases the frequency, rate or extent of mesenchymal cell proliferation. A mesenchymal cell is a cell that normally gives rise to other cells that are organized as three-dimensional masses, rather than sheets.
Identifier: GO:0072201
Parent terms: is a negative regulation of cell population proliferation; is a regulation of mesenchymal cell proliferation
Regulates: negatively regulates mesenchymal cell proliferation
Child terms with annotated genes: negative regulation of mesenchymal cell proliferation involved in lung development (1)
